# mmu-miR-7040-3p

Organism: Mus musculus
Source: DIANA-TarBase v9

Targets supported by HITS-CLIP (1):
- Rnf31 (ring finger protein 31)
